# Endocytosis (part 2 of 2)

Organism: Homo sapiens
Source: miEAA, KEGG mature

microRNAs, continued:
hsa-miR-4723-5p, hsa-miR-4724-3p, hsa-miR-4725-3p, hsa-miR-4725-5p, hsa-miR-4726-3p, hsa-miR-4726-5p, hsa-miR-4727-5p, hsa-miR-4728-5p, hsa-miR-4729, hsa-miR-4731-5p, hsa-miR-4732-3p, hsa-miR-4732-5p, hsa-miR-4733-3p, hsa-miR-4733-5p, hsa-miR-4735-3p, hsa-miR-4735-5p, hsa-miR-4736, hsa-miR-4738-3p, hsa-miR-4739, hsa-miR-4740-3p, hsa-miR-4740-5p, hsa-miR-4741, hsa-miR-4742-3p, hsa-miR-4742-5p, hsa-miR-4743-5p,
hsa-miR-4745-3p, hsa-miR-4745-5p, hsa-miR-4746-3p, hsa-miR-4747-3p, hsa-miR-4747-5p, hsa-miR-4749-3p, hsa-miR-4752, hsa-miR-4753-3p, hsa-miR-4753-5p, hsa-miR-4755-3p, hsa-miR-4755-5p, hsa-miR-4756-3p, hsa-miR-4756-5p, hsa-miR-4757-5p, hsa-miR-4758-3p, hsa-miR-4758-5p, hsa-miR-4759, hsa-miR-4760-5p, hsa-miR-4761-3p, hsa-miR-4761-5p, hsa-miR-4762-3p, hsa-miR-4762-5p, hsa-miR-4763-3p, hsa-miR-4763-5p, hsa-miR-4764-3p,
hsa-miR-4764-5p, hsa-miR-4765, hsa-miR-4766-5p, hsa-miR-4767, hsa-miR-4768-3p, hsa-miR-4768-5p, hsa-miR-4769-3p, hsa-miR-4769-5p, hsa-miR-4770, hsa-miR-4771, hsa-miR-4772-3p, hsa-miR-4773, hsa-miR-4774-3p, hsa-miR-4775, hsa-miR-4776-3p, hsa-miR-4778-3p, hsa-miR-4779, hsa-miR-4780, hsa-miR-4782-5p, hsa-miR-4783-5p, hsa-miR-4784, hsa-miR-4786-3p, hsa-miR-4786-5p, hsa-miR-4787-5p, hsa-miR-4789-3p,
hsa-miR-4789-5p, hsa-miR-4790-3p, hsa-miR-4791, hsa-miR-4793-3p, hsa-miR-4793-5p, hsa-miR-4795-3p, hsa-miR-4795-5p, hsa-miR-4796-3p, hsa-miR-4797-5p, hsa-miR-4798-3p, hsa-miR-4799-3p, hsa-miR-4799-5p, hsa-miR-4800-5p, hsa-miR-4802-3p, hsa-miR-4802-5p, hsa-miR-4803, hsa-miR-483-3p, hsa-miR-483-5p, hsa-miR-484, hsa-miR-485-3p, hsa-miR-485-5p, hsa-miR-486-3p, hsa-miR-486-5p, hsa-miR-487a-3p, hsa-miR-487a-5p,
hsa-miR-487b-5p, hsa-miR-488-3p, hsa-miR-488-5p, hsa-miR-490-3p, hsa-miR-490-5p, hsa-miR-491-5p, hsa-miR-492, hsa-miR-493-3p, hsa-miR-493-5p, hsa-miR-494-3p, hsa-miR-494-5p, hsa-miR-495-3p, hsa-miR-495-5p, hsa-miR-496, hsa-miR-497-3p, hsa-miR-497-5p, hsa-miR-498-5p, hsa-miR-4999-3p, hsa-miR-499a-3p, hsa-miR-499a-5p, hsa-miR-499b-3p, hsa-miR-5000-3p, hsa-miR-5001-3p, hsa-miR-5001-5p, hsa-miR-5002-3p,
hsa-miR-5002-5p, hsa-miR-5003-3p, hsa-miR-5003-5p, hsa-miR-5004-3p, hsa-miR-5004-5p, hsa-miR-5006-3p, hsa-miR-5006-5p, hsa-miR-5007-3p, hsa-miR-5008-3p, hsa-miR-5008-5p, hsa-miR-5009-3p, hsa-miR-500a-3p, hsa-miR-500a-5p, hsa-miR-500b-3p, hsa-miR-5010-3p, hsa-miR-5010-5p, hsa-miR-5011-5p, hsa-miR-502-5p, hsa-miR-503-3p, hsa-miR-503-5p, hsa-miR-504-3p, hsa-miR-504-5p, hsa-miR-5047, hsa-miR-505-3p, hsa-miR-505-5p,
hsa-miR-506-3p, hsa-miR-506-5p, hsa-miR-507, hsa-miR-508-5p, hsa-miR-5088-3p, hsa-miR-5088-5p, hsa-miR-5089-3p, hsa-miR-5089-5p, hsa-miR-509-3-5p, hsa-miR-509-3p, hsa-miR-509-5p, hsa-miR-5090, hsa-miR-5093, hsa-miR-5094, hsa-miR-510-3p, hsa-miR-5100, hsa-miR-511-3p, hsa-miR-511-5p, hsa-miR-512-3p, hsa-miR-513a-3p, hsa-miR-513a-5p, hsa-miR-513b-3p, hsa-miR-513b-5p, hsa-miR-513c-3p, hsa-miR-513c-5p,
hsa-miR-514a-5p, hsa-miR-514b-5p, hsa-miR-515-5p, hsa-miR-516a-3p, hsa-miR-516a-5p, hsa-miR-516b-3p, hsa-miR-516b-5p, hsa-miR-5186, hsa-miR-5187-3p, hsa-miR-5189-5p, hsa-miR-518a-5p, hsa-miR-518c-5p, hsa-miR-5190, hsa-miR-5191, hsa-miR-5192, hsa-miR-5193, hsa-miR-5194, hsa-miR-5195-3p, hsa-miR-5195-5p, hsa-miR-5196-5p, hsa-miR-5197-3p, hsa-miR-519a-3p, hsa-miR-519b-3p, hsa-miR-519c-3p, hsa-miR-519d-3p,
hsa-miR-519d-5p, hsa-miR-519e-5p, hsa-miR-520a-3p, hsa-miR-520a-5p, hsa-miR-520b-3p, hsa-miR-520c-3p, hsa-miR-520d-3p, hsa-miR-520d-5p, hsa-miR-520e-3p, hsa-miR-520f-3p, hsa-miR-520f-5p, hsa-miR-520g-3p, hsa-miR-520h, hsa-miR-521, hsa-miR-522-3p, hsa-miR-524-5p, hsa-miR-525-3p, hsa-miR-525-5p, hsa-miR-526b-3p, hsa-miR-526b-5p, hsa-miR-527, hsa-miR-532-3p, hsa-miR-532-5p, hsa-miR-539-3p, hsa-miR-539-5p,
hsa-miR-541-3p, hsa-miR-541-5p, hsa-miR-542-3p, hsa-miR-542-5p, hsa-miR-543, hsa-miR-544a, hsa-miR-544b, hsa-miR-545-3p, hsa-miR-545-5p, hsa-miR-548a-3p, hsa-miR-548a-5p, hsa-miR-548aa, hsa-miR-548ab, hsa-miR-548ac, hsa-miR-548ad-3p, hsa-miR-548ad-5p, hsa-miR-548ae-3p, hsa-miR-548ae-5p, hsa-miR-548ah-3p, hsa-miR-548ah-5p, hsa-miR-548aj-3p, hsa-miR-548aj-5p, hsa-miR-548ak, hsa-miR-548am-3p, hsa-miR-548am-5p,
hsa-miR-548an, hsa-miR-548ao-3p, hsa-miR-548ao-5p, hsa-miR-548ap-3p, hsa-miR-548ap-5p, hsa-miR-548aq-3p, hsa-miR-548aq-5p, hsa-miR-548ar-3p, hsa-miR-548ar-5p, hsa-miR-548as-3p, hsa-miR-548as-5p, hsa-miR-548at-3p, hsa-miR-548at-5p, hsa-miR-548au-3p, hsa-miR-548au-5p, hsa-miR-548av-3p, hsa-miR-548av-5p, hsa-miR-548aw, hsa-miR-548ax, hsa-miR-548ay-3p, hsa-miR-548ay-5p, hsa-miR-548az-3p, hsa-miR-548az-5p, hsa-miR-548b-3p, hsa-miR-548b-5p,
hsa-miR-548bb-3p, hsa-miR-548bb-5p, hsa-miR-548c-3p, hsa-miR-548c-5p, hsa-miR-548d-3p, hsa-miR-548d-5p, hsa-miR-548e-3p, hsa-miR-548e-5p, hsa-miR-548f-3p, hsa-miR-548f-5p, hsa-miR-548g-3p, hsa-miR-548g-5p, hsa-miR-548h-3p, hsa-miR-548h-5p, hsa-miR-548i, hsa-miR-548j-3p, hsa-miR-548j-5p, hsa-miR-548k, hsa-miR-548l, hsa-miR-548m, hsa-miR-548n, hsa-miR-548o-3p, hsa-miR-548o-5p, hsa-miR-548p, hsa-miR-548q,
hsa-miR-548s, hsa-miR-548t-3p, hsa-miR-548t-5p, hsa-miR-548u, hsa-miR-548v, hsa-miR-548w, hsa-miR-548x-3p, hsa-miR-548x-5p, hsa-miR-548y, hsa-miR-548z, hsa-miR-550a-3p, hsa-miR-550b-2-5p, hsa-miR-550b-3p, hsa-miR-551b-5p, hsa-miR-552-3p, hsa-miR-552-5p, hsa-miR-555, hsa-miR-556-3p, hsa-miR-556-5p, hsa-miR-557, hsa-miR-5571-5p, hsa-miR-5572, hsa-miR-5579-3p, hsa-miR-558, hsa-miR-5580-3p,
hsa-miR-5580-5p, hsa-miR-5581-3p, hsa-miR-5582-3p, hsa-miR-5582-5p, hsa-miR-5583-3p, hsa-miR-5584-3p, hsa-miR-5584-5p, hsa-miR-5586-3p, hsa-miR-5586-5p, hsa-miR-5587-5p, hsa-miR-5588-3p, hsa-miR-5588-5p, hsa-miR-5589-3p, hsa-miR-5589-5p, hsa-miR-559, hsa-miR-5590-3p, hsa-miR-5590-5p, hsa-miR-5591-5p, hsa-miR-561-3p, hsa-miR-561-5p, hsa-miR-562, hsa-miR-563, hsa-miR-564, hsa-miR-567, hsa-miR-568,
hsa-miR-5680, hsa-miR-5681a, hsa-miR-5681b, hsa-miR-5682, hsa-miR-5683, hsa-miR-5684, hsa-miR-5685, hsa-miR-5688, hsa-miR-5689, hsa-miR-569, hsa-miR-5690, hsa-miR-5691, hsa-miR-5692a, hsa-miR-5692b, hsa-miR-5692c, hsa-miR-5693, hsa-miR-5694, hsa-miR-5695, hsa-miR-5696, hsa-miR-5697, hsa-miR-5698, hsa-miR-5699-3p, hsa-miR-5699-5p, hsa-miR-570-3p, hsa-miR-5702,
hsa-miR-5703, hsa-miR-5705, hsa-miR-5706, hsa-miR-571, hsa-miR-573, hsa-miR-5739, hsa-miR-574-3p, hsa-miR-574-5p, hsa-miR-575, hsa-miR-576-3p, hsa-miR-576-5p, hsa-miR-577, hsa-miR-578, hsa-miR-5787, hsa-miR-579-3p, hsa-miR-580-3p, hsa-miR-580-5p, hsa-miR-582-3p, hsa-miR-582-5p, hsa-miR-583, hsa-miR-584-3p, hsa-miR-584-5p, hsa-miR-585-3p, hsa-miR-585-5p, hsa-miR-586,
hsa-miR-587, hsa-miR-588, hsa-miR-589-3p, hsa-miR-589-5p, hsa-miR-590-3p, hsa-miR-590-5p, hsa-miR-591, hsa-miR-592, hsa-miR-593-3p, hsa-miR-593-5p, hsa-miR-595, hsa-miR-597-3p, hsa-miR-597-5p, hsa-miR-598-3p, hsa-miR-599, hsa-miR-602, hsa-miR-603, hsa-miR-604, hsa-miR-605-3p, hsa-miR-605-5p, hsa-miR-606, hsa-miR-607, hsa-miR-6070, hsa-miR-6071, hsa-miR-6072,
hsa-miR-6073, hsa-miR-6074, hsa-miR-6076, hsa-miR-6077, hsa-miR-6079, hsa-miR-608, hsa-miR-6080, hsa-miR-6081, hsa-miR-6083, hsa-miR-6084, hsa-miR-6085, hsa-miR-6086, hsa-miR-6088, hsa-miR-6089, hsa-miR-609, hsa-miR-6090, hsa-miR-610, hsa-miR-612, hsa-miR-6124, hsa-miR-6126, hsa-miR-6127, hsa-miR-6128, hsa-miR-6129, hsa-miR-613, hsa-miR-6130,
hsa-miR-6131, hsa-miR-6132, hsa-miR-6133, hsa-miR-6134, hsa-miR-615-3p, hsa-miR-615-5p, hsa-miR-616-5p, hsa-miR-6165, hsa-miR-617, hsa-miR-618, hsa-miR-619-5p, hsa-miR-620, hsa-miR-621, hsa-miR-622, hsa-miR-623, hsa-miR-624-3p, hsa-miR-624-5p, hsa-miR-625-3p, hsa-miR-625-5p, hsa-miR-626, hsa-miR-627-3p, hsa-miR-627-5p, hsa-miR-628-5p, hsa-miR-629-3p, hsa-miR-629-5p,
hsa-miR-630, hsa-miR-633, hsa-miR-634, hsa-miR-635, hsa-miR-636, hsa-miR-638, hsa-miR-640, hsa-miR-641, hsa-miR-642a-3p, hsa-miR-642a-5p, hsa-miR-642b-3p, hsa-miR-642b-5p, hsa-miR-644a, hsa-miR-645, hsa-miR-646, hsa-miR-647, hsa-miR-649, hsa-miR-6499-3p, hsa-miR-650, hsa-miR-6500-3p, hsa-miR-6501-3p, hsa-miR-6501-5p, hsa-miR-6502-3p, hsa-miR-6504-3p, hsa-miR-6505-5p,
hsa-miR-6506-5p, hsa-miR-6507-3p, hsa-miR-6507-5p, hsa-miR-6508-3p, hsa-miR-6508-5p, hsa-miR-6509-3p, hsa-miR-6509-5p, hsa-miR-651-3p, hsa-miR-6510-3p, hsa-miR-6510-5p, hsa-miR-6511a-3p, hsa-miR-6511a-5p, hsa-miR-6511b-3p, hsa-miR-6511b-5p, hsa-miR-6512-3p, hsa-miR-6513-3p, hsa-miR-6513-5p, hsa-miR-6514-3p, hsa-miR-6514-5p, hsa-miR-6515-3p, hsa-miR-6515-5p, hsa-miR-6516-3p, hsa-miR-6516-5p, hsa-miR-652-3p, hsa-miR-652-5p,
hsa-miR-653-3p, hsa-miR-654-5p, hsa-miR-655-3p, hsa-miR-655-5p, hsa-miR-656-3p, hsa-miR-656-5p, hsa-miR-657, hsa-miR-658, hsa-miR-659-5p, hsa-miR-660-3p, hsa-miR-661, hsa-miR-663a, hsa-miR-664a-3p, hsa-miR-664b-3p, hsa-miR-665, hsa-miR-670-3p, hsa-miR-670-5p, hsa-miR-671-3p, hsa-miR-671-5p, hsa-miR-6715a-3p, hsa-miR-6715b-3p, hsa-miR-6715b-5p, hsa-miR-6716-5p, hsa-miR-6717-5p, hsa-miR-6719-3p,
hsa-miR-6720-3p, hsa-miR-6720-5p, hsa-miR-6721-5p, hsa-miR-6722-3p, hsa-miR-6724-5p, hsa-miR-6726-5p, hsa-miR-6727-3p, hsa-miR-6727-5p, hsa-miR-6728-3p, hsa-miR-6729-3p, hsa-miR-6729-5p, hsa-miR-6730-5p, hsa-miR-6731-5p, hsa-miR-6732-3p, hsa-miR-6732-5p, hsa-miR-6733-3p, hsa-miR-6733-5p, hsa-miR-6734-3p, hsa-miR-6734-5p, hsa-miR-6735-3p, hsa-miR-6735-5p, hsa-miR-6736-3p, hsa-miR-6736-5p, hsa-miR-6737-3p, hsa-miR-6737-5p,
hsa-miR-6738-3p, hsa-miR-6738-5p, hsa-miR-6739-3p, hsa-miR-6739-5p, hsa-miR-6740-3p, hsa-miR-6740-5p, hsa-miR-6741-3p, hsa-miR-6741-5p, hsa-miR-6742-3p, hsa-miR-6742-5p, hsa-miR-6743-5p, hsa-miR-6744-3p, hsa-miR-6744-5p, hsa-miR-6745, hsa-miR-6746-5p, hsa-miR-6747-3p, hsa-miR-6747-5p, hsa-miR-6748-3p, hsa-miR-6748-5p, hsa-miR-6749-3p, hsa-miR-675-3p, hsa-miR-6750-5p, hsa-miR-6751-3p, hsa-miR-6751-5p, hsa-miR-6752-5p,
hsa-miR-6753-3p, hsa-miR-6753-5p, hsa-miR-6754-3p, hsa-miR-6754-5p, hsa-miR-6756-3p, hsa-miR-6756-5p, hsa-miR-6757-3p, hsa-miR-6757-5p, hsa-miR-6758-3p, hsa-miR-6758-5p, hsa-miR-6759-3p, hsa-miR-6759-5p, hsa-miR-676-3p, hsa-miR-6760-3p, hsa-miR-6760-5p, hsa-miR-6761-5p, hsa-miR-6762-3p, hsa-miR-6762-5p, hsa-miR-6763-5p, hsa-miR-6764-3p, hsa-miR-6764-5p, hsa-miR-6765-3p, hsa-miR-6765-5p, hsa-miR-6766-5p, hsa-miR-6768-3p,
hsa-miR-6768-5p, hsa-miR-6769a-3p, hsa-miR-6769a-5p, hsa-miR-6769b-3p, hsa-miR-6769b-5p, hsa-miR-6770-3p, hsa-miR-6770-5p, hsa-miR-6771-3p, hsa-miR-6771-5p, hsa-miR-6772-5p, hsa-miR-6773-3p, hsa-miR-6773-5p, hsa-miR-6774-5p, hsa-miR-6775-3p, hsa-miR-6775-5p, hsa-miR-6776-3p, hsa-miR-6776-5p, hsa-miR-6777-3p, hsa-miR-6777-5p, hsa-miR-6778-3p, hsa-miR-6778-5p, hsa-miR-6779-3p, hsa-miR-6779-5p, hsa-miR-6780a-3p, hsa-miR-6780a-5p,
hsa-miR-6780b-3p, hsa-miR-6780b-5p, hsa-miR-6781-3p, hsa-miR-6781-5p, hsa-miR-6782-3p, hsa-miR-6782-5p, hsa-miR-6783-3p, hsa-miR-6783-5p, hsa-miR-6784-3p, hsa-miR-6784-5p, hsa-miR-6785-5p, hsa-miR-6786-5p, hsa-miR-6787-3p, hsa-miR-6787-5p, hsa-miR-6788-3p, hsa-miR-6788-5p, hsa-miR-6789-3p, hsa-miR-6789-5p, hsa-miR-6790-3p, hsa-miR-6790-5p, hsa-miR-6791-3p, hsa-miR-6791-5p, hsa-miR-6792-3p, hsa-miR-6792-5p, hsa-miR-6793-5p,
hsa-miR-6794-3p, hsa-miR-6794-5p, hsa-miR-6795-3p, hsa-miR-6795-5p, hsa-miR-6796-3p, hsa-miR-6796-5p, hsa-miR-6797-3p, hsa-miR-6797-5p, hsa-miR-6798-5p, hsa-miR-6799-3p, hsa-miR-6799-5p, hsa-miR-6800-3p, hsa-miR-6801-3p, hsa-miR-6801-5p, hsa-miR-6802-3p, hsa-miR-6802-5p, hsa-miR-6803-5p, hsa-miR-6804-3p, hsa-miR-6804-5p, hsa-miR-6805-3p, hsa-miR-6805-5p, hsa-miR-6806-3p, hsa-miR-6806-5p, hsa-miR-6807-3p, hsa-miR-6807-5p,
hsa-miR-6808-3p, hsa-miR-6808-5p, hsa-miR-6809-3p, hsa-miR-6809-5p, hsa-miR-6810-3p, hsa-miR-6810-5p, hsa-miR-6811-3p, hsa-miR-6811-5p, hsa-miR-6812-5p, hsa-miR-6813-5p, hsa-miR-6814-5p, hsa-miR-6815-3p, hsa-miR-6815-5p, hsa-miR-6816-3p, hsa-miR-6816-5p, hsa-miR-6817-3p, hsa-miR-6817-5p, hsa-miR-6818-3p, hsa-miR-6818-5p, hsa-miR-6819-3p, hsa-miR-6819-5p, hsa-miR-6820-3p, hsa-miR-6821-3p, hsa-miR-6821-5p, hsa-miR-6822-3p,
hsa-miR-6822-5p, hsa-miR-6823-5p, hsa-miR-6824-3p, hsa-miR-6824-5p, hsa-miR-6825-5p, hsa-miR-6826-3p, hsa-miR-6826-5p, hsa-miR-6827-3p, hsa-miR-6827-5p, hsa-miR-6828-3p, hsa-miR-6828-5p, hsa-miR-6829-3p, hsa-miR-6829-5p, hsa-miR-6830-5p, hsa-miR-6831-5p, hsa-miR-6832-3p, hsa-miR-6832-5p, hsa-miR-6833-3p, hsa-miR-6833-5p, hsa-miR-6834-3p, hsa-miR-6834-5p, hsa-miR-6835-3p, hsa-miR-6835-5p, hsa-miR-6836-3p, hsa-miR-6836-5p,
hsa-miR-6837-3p, hsa-miR-6837-5p, hsa-miR-6838-5p, hsa-miR-6839-3p, hsa-miR-6839-5p, hsa-miR-6840-3p, hsa-miR-6842-3p, hsa-miR-6842-5p, hsa-miR-6843-3p, hsa-miR-6844, hsa-miR-6845-3p, hsa-miR-6845-5p, hsa-miR-6846-3p, hsa-miR-6846-5p, hsa-miR-6847-3p, hsa-miR-6847-5p, hsa-miR-6848-3p, hsa-miR-6848-5p, hsa-miR-6849-3p, hsa-miR-6849-5p, hsa-miR-6851-5p, hsa-miR-6852-3p, hsa-miR-6852-5p, hsa-miR-6853-3p, hsa-miR-6854-3p,
hsa-miR-6854-5p, hsa-miR-6855-3p, hsa-miR-6855-5p, hsa-miR-6856-3p, hsa-miR-6856-5p, hsa-miR-6857-3p, hsa-miR-6857-5p, hsa-miR-6858-3p, hsa-miR-6858-5p, hsa-miR-6859-3p, hsa-miR-6859-5p, hsa-miR-6860, hsa-miR-6861-3p, hsa-miR-6862-3p, hsa-miR-6862-5p, hsa-miR-6864-3p, hsa-miR-6864-5p, hsa-miR-6865-3p, hsa-miR-6865-5p, hsa-miR-6866-3p, hsa-miR-6866-5p, hsa-miR-6867-3p, hsa-miR-6867-5p, hsa-miR-6868-3p, hsa-miR-6868-5p,
hsa-miR-6869-3p, hsa-miR-6869-5p, hsa-miR-6870-5p, hsa-miR-6871-3p, hsa-miR-6871-5p, hsa-miR-6872-3p, hsa-miR-6873-3p, hsa-miR-6873-5p, hsa-miR-6874-3p, hsa-miR-6875-3p, hsa-miR-6875-5p, hsa-miR-6876-3p, hsa-miR-6876-5p, hsa-miR-6877-3p, hsa-miR-6877-5p, hsa-miR-6878-3p, hsa-miR-6878-5p, hsa-miR-6879-3p, hsa-miR-6879-5p, hsa-miR-6880-5p, hsa-miR-6881-3p, hsa-miR-6881-5p, hsa-miR-6882-3p, hsa-miR-6882-5p, hsa-miR-6883-3p,
hsa-miR-6883-5p, hsa-miR-6884-3p, hsa-miR-6884-5p, hsa-miR-6885-3p, hsa-miR-6885-5p, hsa-miR-6886-3p, hsa-miR-6887-3p, hsa-miR-6887-5p, hsa-miR-6888-3p, hsa-miR-6888-5p, hsa-miR-6889-3p, hsa-miR-6889-5p, hsa-miR-6890-3p, hsa-miR-6891-3p, hsa-miR-6891-5p, hsa-miR-6892-3p, hsa-miR-6893-3p, hsa-miR-6893-5p, hsa-miR-6894-3p, hsa-miR-6894-5p, hsa-miR-6895-3p, hsa-miR-6895-5p, hsa-miR-7-1-3p, hsa-miR-7-2-3p, hsa-miR-7-5p,
hsa-miR-708-5p, hsa-miR-7106-3p, hsa-miR-7106-5p, hsa-miR-7107-3p, hsa-miR-7107-5p, hsa-miR-7108-3p, hsa-miR-7109-3p, hsa-miR-7109-5p, hsa-miR-711, hsa-miR-7110-3p, hsa-miR-7110-5p, hsa-miR-7111-3p, hsa-miR-7111-5p, hsa-miR-7112-5p, hsa-miR-7113-3p, hsa-miR-7113-5p, hsa-miR-7151-3p, hsa-miR-7151-5p, hsa-miR-7152-5p, hsa-miR-7153-3p, hsa-miR-7153-5p, hsa-miR-7154-3p, hsa-miR-7156-3p, hsa-miR-7156-5p, hsa-miR-7157-3p,
hsa-miR-7157-5p, hsa-miR-7158-3p, hsa-miR-7158-5p, hsa-miR-7159-3p, hsa-miR-7159-5p, hsa-miR-7160-3p, hsa-miR-7160-5p, hsa-miR-7161-3p, hsa-miR-7161-5p, hsa-miR-7162-3p, hsa-miR-7162-5p, hsa-miR-744-3p, hsa-miR-744-5p, hsa-miR-7515, hsa-miR-758-3p, hsa-miR-758-5p, hsa-miR-759, hsa-miR-760, hsa-miR-761, hsa-miR-762, hsa-miR-764, hsa-miR-765, hsa-miR-766-3p, hsa-miR-766-5p, hsa-miR-767-3p,
hsa-miR-767-5p, hsa-miR-769-3p, hsa-miR-769-5p, hsa-miR-7703, hsa-miR-7704, hsa-miR-7843-3p, hsa-miR-7843-5p, hsa-miR-7845-5p, hsa-miR-7846-3p, hsa-miR-7847-3p, hsa-miR-7849-3p, hsa-miR-7850-5p, hsa-miR-7851-3p, hsa-miR-7852-3p, hsa-miR-7853-5p, hsa-miR-7854-3p, hsa-miR-7855-5p, hsa-miR-7973, hsa-miR-7974, hsa-miR-7976, hsa-miR-7977, hsa-miR-7978, hsa-miR-802, hsa-miR-8052, hsa-miR-8053,
hsa-miR-8054, hsa-miR-8055, hsa-miR-8056, hsa-miR-8057, hsa-miR-8060, hsa-miR-8061, hsa-miR-8062, hsa-miR-8063, hsa-miR-8064, hsa-miR-8065, hsa-miR-8066, hsa-miR-8067, hsa-miR-8068, hsa-miR-8069, hsa-miR-8071, hsa-miR-8075, hsa-miR-8076, hsa-miR-8077, hsa-miR-8078, hsa-miR-8079, hsa-miR-8080, hsa-miR-8081, hsa-miR-8082, hsa-miR-8083, hsa-miR-8084,
hsa-miR-8085, hsa-miR-8086, hsa-miR-8087, hsa-miR-8088, hsa-miR-8089, hsa-miR-8485, hsa-miR-873-5p, hsa-miR-874-3p, hsa-miR-874-5p, hsa-miR-875-3p, hsa-miR-875-5p, hsa-miR-876-5p, hsa-miR-877-3p, hsa-miR-877-5p, hsa-miR-885-3p, hsa-miR-885-5p, hsa-miR-887-3p, hsa-miR-887-5p, hsa-miR-888-3p, hsa-miR-888-5p, hsa-miR-889-5p, hsa-miR-890, hsa-miR-891a-3p, hsa-miR-891b, hsa-miR-892a,
hsa-miR-892c-5p, hsa-miR-9-3p, hsa-miR-9-5p, hsa-miR-920, hsa-miR-922, hsa-miR-924, hsa-miR-92a-1-5p, hsa-miR-92a-2-5p, hsa-miR-92a-3p, hsa-miR-92b-3p, hsa-miR-92b-5p, hsa-miR-93-3p, hsa-miR-93-5p, hsa-miR-935, hsa-miR-936, hsa-miR-937-5p, hsa-miR-938, hsa-miR-939-3p, hsa-miR-939-5p, hsa-miR-940, hsa-miR-941, hsa-miR-942-5p, hsa-miR-944, hsa-miR-95-3p, hsa-miR-95-5p,
hsa-miR-9500, hsa-miR-96-3p, hsa-miR-96-5p, hsa-miR-98-3p, hsa-miR-98-5p, hsa-miR-99a-3p, hsa-miR-99a-5p, hsa-miR-99b-3p, hsa-miR-99b-5p
